Organism: Homo sapiens
Source: Enrichr library BioPlex 2017
Set type: proteins that physically interact with the named protein or belong to its complex
Resource: http://bioplex.hms.harvard.edu/

Genes (68):
TBL2, WDR75, MYO1D, ASPM, LTBP1, KCNJ8, MYO5C, VTI1B, TIGD5, KIDINS220, ZNHIT2, KCNJ11, MYO1B, PKP4, PLD1, SNRNP200, SCML1, TMTC3, PTPRU, POM121, RBFA, DAG1, PDZD8, TNFSF9, MCRS1,
OSBP, UTP15, PIK3CB, RYK, GPAM, MICU2, MICU1, PKN3, CAPN15, POLR1A, SREBF2, CTNNA2, SBF1, CTNND1, POP4, MYO5A, TSSC4, CEP57, CTNNB1, ACAD11, HADHA, ZMYM1, RRP1, IQCB1, TMEM39A,
VANGL2, MACO1, SGPL1, HADHB, KEAP1, ITFG1, CTNNA1, POLR3A, ARVCF, ST7, SARAF, ATF6, EXOG, MYO9B, LRFN1, PLD2, PNPLA6, DNAJC1

Set: CDH5
